RP11-267A15.3
Homo sapiens, miEAA, NPInter mature

microRNAs (3):
- hsa-miR-145-3p
- hsa-miR-382-5p
- hsa-miR-488-3p
